Organism: Mus musculus (genes given as human orthologs)
Source: Harmonizome dataset Allen Brain Atlas Adult Mouse Brain Tissue Gene Expression Profiles
Set type: tissue
Association: gene-tissue associations by differential expression of gene across tissues
Measurement: gene expression by in situ hybridization

High expression (571):
ZNF175, PI4KA, NAF1, PLD1, BET1L, BHLHE40, LSM11, POFUT4, NUDT17, LYRM1, RFX2, GML, NEUROG1, FAM227B, LAMC2, TENT4A, RAB6B, DSCC1, POLI, PJVK, CRBN, STRN4, SPAM1, SLC28A1, RANBP9,
CFAP90, INTS12, SEC14L3, SPTAN1, CHRNG, NPNT, TRIM32, PRND, C17orf75, ADNP2, CELA2A, SLC61A1, KBTBD4, SEPTIN1, NAT2, TNFRSF11A, ACYP1, RBPMS, AKR1C4, MECP2, ESF1, ZBTB42, TAF2, PAX2, SMYD5,
TMEM256, LACTB2, NDUFAF4, OSBPL1A, RNF186, PPIL1, TTC38, PPP3R1, SLITRK1, C20orf173, PSMC3IP, EIF4E, LDB2, CCDC18, ROS1, SMARCA4, SLC41A2, YBX3, PSD3, ARC, KCNQ5, C1R, DKK3, SLC66A1, CYP4F2,
PKNOX2, FAM167B, TM9SF1, TBC1D30, HNF1A, MAP3K9, SEC11A, ASAP1, EPOR, LDHA, ANGPT4, SHISA5, CDS1, DSG3, MST1R, PFKM, NDST3, ARNT, ST6GALNAC3, MED14, MLLT11, ATP1A1, SF3B1, C11orf68, CNNM1,
PKN1, PJA1, NAT8, TMEM151A, NFIX, PIGC, SPECC1L, PFKP, PIM3, CREBBP, WIPF2, CLEC5A, FLRT1, UBE2M, ROCK2, CSRNP3, MEI4, TIMM13, KPNA6, C5orf63, CD3G, WDR37, TMEM8B, GALNT9, APBA3,
GLMN, ING2, CAMK2A, NT5C3A, CREG2, GIPC2, RPAP3, SEMA6B, LSR, IGSF9B, FHIP1B, ABO, BORCS6, CYP2C8, NUDT16L1, FAM76A, LINGO2, FGF6, RAB33A, MAGI2, FBXO41, NSD3, IER5L, HEMK1, CLCN2,
MAPK10, CASQ1, JCAD, TNKS2, SNCB, LOC102723903, SATB1, RP1L1, NRN1, DEPDC1, HCFC2, MTERF2, LINGO1, ZP2, SHARPIN, PRKCE, CAPN13, SNAP47, HTATIP2, DENND5B, LDHC, VTI1A, NCF4, RAB11FIP4, MAFF,
ZNF354C, RTN3, ZYG11A, ZNF260, PIN1, COX18, HPS6, SLC34A2, PPP1R14D, ACTL9, DOHH, IKZF2, RAB39B, SUN1, NET1, DMRT2, OBP2B, IFRD1, PAK4, UQCRQ, MAF1, PPP1R27, SERINC1, SPATA2, ELOVL2,
SPATA31F1, SH2D3C, ACOT9, CCDC175, STXBP5, HOXB1, H2BW2, DUSP7, PGM2L1, LIMS2, PIK3C2G, CD7, TNFSF4, FANCI, B3GNT1, R3HDM2, UBL4B, GATAD2B, NHERF4, ADAP1, CDH12, SLC10A5, NLGN1, PTPN23, MATR3,
RNF169, EYA4, TRIM31, CYB5D1, ADRA1D, MRPS17, FERMT2, FBXL14, CASP8, YEATS4, CTNNA2, OCSTAMP, EPOP, SPRED3, ADGB, CEBPE, LGALSL, CYS1, RNF144A, SERBP1, KLHL11, SEPTIN9, ZAR1, DNAH10, NEMP1,
FYB1, FYB2, TRIM10, CYFIP2, ZNF334, KLHDC3, KIF24, PDZRN3, TRIT1, KCNH5, TMEM132D, PDE1A, HSPBP1, TMEM44, ZFP37, MAP9, UBTD2, FAAP24, CADM2, SERTAD3, WDR25, RGS4, KCNN4, SLC3A2, GRIN2B,
CDC25B, HVCN1, TMEM217, LDB1, FANCB, TRIAP1, TOE1, SULF2, SCN1B, DUSP3, STEEP1, PI15, ATOH8, DCPS, ADIPOR1, ST3GAL5, ZNF365, UGT1A6, TMEM45B, SUSD4, OR2AG1, SS18L2, SNX25, DACH2, VPS13A,
POP1, NLRP3, RP9, TMPRSS11E, CBX6, POLR2D, PTPN14, MYRIP, FADD, ATXN7L3, SMPDL3B, WDR83, HERC4, MINPP1, OR2C1, PPP1R3F, CDPF1, CCR4, ODAM, GBA2, SYT1, GMEB2, NEU3, LIN37, MKNK2,
UPF3A, NUDT5, LARP6, FHIP1A, STARD8, POLG, RPTN, TRIM23, OR5I1, KLHL32, TMED9, CARS1, INSM2, B3GNT7, GAL3ST2, FAM117B, MAPRE3, IL5RA, CPNE8, FBXO11, TES, RALGPS1, CLPP, THRB, BRI3,
BTBD8, KCNB1, HES2, DTWD2, FXYD7, SCGB1A1, IGFBP4, BTBD10, BTN2A2, CLP1, SAP30BP, PCK2, HAUS7, MAP7D1, ZMIZ2, PLA2G2E, NAIF1, FANCC, SLC9B1, ENTREP2, DCTN6, EGR1, ZNF593, CRISP1, GPAT3,
GLT8D2, LOC101928761, RHOC, CCDC124, FSCN1, MAPK8IP3, CTTNBP2NL, PDGFC, SLC27A5, CHD1L, AP4S1, UNC13A, PPME1, ALAS2, RCOR2, POPDC2, SCHIP1, MRPL21, VIP, NCEH1, GALR3, ABCB6, MLIP, SMTNL1, FAM3B,
CDC26, POMGNT1, CORT, RB1, VCF1, KREMEN2, IER5, MYLK3, LOC100129924, HKDC1, COQ9, ACY3, FAM151B, CC2D1B, MAN1C1, TMEM200A, FGF8, DHX16, SLC39A1, FGF9, AGPAT1, DUSP6, EBI3, AURKB, TTC13,
IL20RA, TSPAN7, LEO1, CD36, TMOD2, STRBP, OOEP, WDCP, WNT10A, ATP5F1D, CAMP, ACVR1B, RPE, DDX56, FBXW7, TMEM220, NOC4L, SACK1F, WDR62, CYB5R4, PPID, ADCY1, DHPS, BRSK1, POLR3D,
FAM135A, TEX30, RNF114, FOXF2, CACNG3, CDKL3, THY1, SAFB, FGA, ANTXR1, DDIT3, SESN2, RTBDN, SLC12A5, FBXL8, KRT75, SYTL2, CCAR2, BMX, MYSM1, TIPRL, CYP39A1, GNB1L, DNM2, DUSP14,
LRRK1, PGAM5, GRK4, MTA1, TCF23, NSL1, GFOD1, PCDHA13, AKT3, PSMG2, DNM1L, PPRC1, NETO2, GNRHR, HOXC12, ABCD2, LRP1, DCLK1, GADD45B, RMDN1, SH3YL1, NLRC3, KIF21B, PLPP7, VPS4A,
GKN1, ZER1, EDEM2, SLC10A3, MAP3K2, PPP1CB, ARHGAP32, SATB2, HENMT1, SSBP1, CLDN23, DKKL1, ADAMTS9, ZFPM2, FOSB, PURB, POLRMT, CIMIP2B, PUS7L, ADGRD1, HACL2, LRATD2, AIFM3, MMP13, CDK10,
CA5A, TYRP1, POLR2H, PPY, FXN, NECTIN2, DIRAS2, HECW2, MED13L, TIPE1, NCR1, LMCD1, KIAA1549L, NTN4, CCDC71L, ARMCX3, EVC2, OR56A4, DCLRE1A, TRIM63, CEBPG, FRS2, GDPGP1, PACSIN3, WDR17,
KRT34, KMT2E, RPTOR, NLRP4, SPATA33, TINAG, TFAM, AOC3, BCL11A, FARP1, MAK16, LMF1, CENPO, MXD1, CPOX, RNF214, DHH, SULT2B1, CHRD, SERPINI1, PMS2

Low expression (637):
LRCH1, ABCG2, LSS, TMC6, FAM90A1, ERCC8, ODAD2, IRF1, RNF138, TEKT3, COPB2, PANX3, OR4C45, AIF1L, CRB1, SLC6A16, RAD9B, AQP7, PDE6D, TMEM101, ASCC3, AIF1, ISLR2, CHAD, FAAP100,
HCRTR2, RAB7A, CA1, NUP37, EFNA4, ZNF502, GPR35, SEPTIN14, WDSUB1, MAOB, EIF2AK1, OSGIN1, DMC1, TAS2R42, SPMIP9, DSCAM, ID4, ARID1A, TAS2R4, FOXI1, NPHS2, DLK1, CPSF4L, CPA6, EPS15L1,
AGBL3, TSPEAR, FCER1G, SLC13A1, MCTP1, NUBPL, FHAD1, ZFAND5, CDH16, PTGR2, FGB, ACADSB, TMPRSS15, CYP7A1, SARDH, MEIG1, SDR9C7, CEP68, METAP1D, CIDEB, MUC20, DGKA, EPX, LGALS8, ZNF202,
LCP1, ARMH4, LOC730159, FIMP1, VMO1, VCP, GPR82, CFD, JUND, TRAF3IP3, CMTM7, SLC28A3, OS9, TMPRSS6, IL1A, SLC6A4, UFL1, TSPAN4, GPRC5A, LMO1, COMTD1, EHD4, ABCA9, TMEM35A, A1CF,
PAG1, MYH7, CLDN14, FBXL4, PDSS2, CRP, SPAG1, MARVELD2, SERPINB13, TTC12, RTP2, RNPC3, GCKR, CFL2, RPS13, MYBBP1A, POU4F3, PCDH17, FASLG, MCOLN3, GPC3, ACOXL, ADAMDEC1, LARP7, TMEM171,
FOXF1, AXL, PAOX, NELFE, INHBC, APOE, PTDSS2, MRPS5, METTL21A, CD3E, RNF151, AKAP8, LIG1, TP53INP1, P2RX3, FKBP14, CLIC5, DCBLD1, DLX3, ETAA1, RANBP10, UTP6, GPN3, PCOLCE2, BCL2L12,
TTC29, RFTN2, ADRA2B, KLHL5, ZBTB20, TRAPPC2L, GGN, TANC1, C3orf38, CNTD1, SPG11, NRF1, STEAP4, POLR3E, ABCD4, BNC1, MKRN1, GPR65, CREB3L2, TRPC4AP, ADGRF2P, SMAD5, IRGM, FASTKD4, GPR45,
ZNF595, BCL2L10, CDX2, LAMA1, OR4C3, BLTP2, WTIP, TM7SF2, TSLP, RNASE4, CLN3, ARHGAP6, ALDH16A1, ATP2B3, DDC, TFF3, CCT2, SLC22A12, ODAD4, LDHD, MRNIP, MATN1, IL6, MORC4, ARHGAP22,
ATG4A, KARS1, CLPTM1, APOC2, NHERF2, UGT1A3, KATNA1, TLR2, COQ4, FLI1, SMIM3, ASB2, MGARP, ZSCAN22, TRIM42, VAT1, DYRK1A, GDF5, ZBBX, NUP43, AKAP14, ASB4, NGDN, OR51F2, MYOZ1,
SH3TC2, ATM, SHMT2, GLYAT, NOD2, DYTN, CORO1C, GSN, XPA, SDC2, PRR15L, DNAH11, BARD1, MCEMP1, C2orf68, AGPAT3, ATP1B4, PFDN2, NUDCD2, TMEM176A, TNFAIP3, SYT4, RFTN1, IRF6, SLC2A9,
NCOA4, SSPOP, TPO, DBI, P4HA2, IFNE, WFDC2, CD4, CDK1, EFHD1, PAX8, EGFL6, KIFC1, DHRS7, TPPP3, CMTM8, MTRES1, DRAP1, CNN1, RIN2, PDGFRL, TEAD2, FOXA1, GBP3, HIF3A,
SEC24D, ADAMTS5, GPR68, CD44, LGALS9B, STK3, YTHDF3, SHC4, MMS22L, ZNF362, PLCH1, HEATR5B, CHIC2, PAK2, DIS3L, FCGRT, GTF3C1, TRAPPC5, NXPH4, CDC34, ABHD15, TAS2R60, FDPS, DTNA, NECAB2,
SF3A1, TRAPPC3L, GPR171, OR10A2, SLC35E4, FGFRL1, SLC25A10, CCDC157, ZHX1, PDZK1, SIPA1L3, GNPDA2, CATSPER3, GDAP2, ABHD5, HIGD1B, ZBTB48, ANKRD1, EIF2B4, MFSD1, SMIM8, PGM1, SARNP, PIGQ, NXPE2,
LOC100507656, CARD9, INPP5F, MBOAT1, ITIH5, ZDHHC20, KCNK13, PAPSS2, PLTP, PRR5L, MMUT, NTS, FHL5, NUDT21, OR2T6, ZNF598, TMX1, RRM1, UMPS, BMP2, BST1, YDJC, CLPSL2, ADGRG7, P2RX7,
RPGRIP1L, HDC, FAIM, ERICH6, GNG11, SPRY1, CFAP298, P2RY6, MUC13, GPC4, STAT3, UBD, EMG1, SYT6, SLAIN1, PNMA3, ITPK1, TMEM207, HDAC10, KRTAP13-2, ADCY5, EIF4G1, SLC22A14, ELL3, ARSI,
FBLN7, DHX29, LMO2, SNCAIP, DPYSL4, MAPRE1, PTTG1IP, FAM178B, RCBTB2, FXR1, CATSPERB, FMO5, ARHGAP24, SLC30A7, ZAN, CHEK1, ZFAND2B, TARBP2, TMLHE, HINFP, CEP162, RHOD, TNS4, CPSF3, CDC14B,
TFB1M, MAB21L1, ADAMTS1, FOXD3, LAT, EMILIN2, PHKB, EFCAB5, CORIN, SNX22, CYSRT1, TCTA, MDC1, USB1, SCGB3A2, ALG2, IL13RA2, PRELP, MTX2, KRT14, MRPS28, TMEM219, COL5A2, TMEM204, TNNT2,
FGL2, AGPAT4, RORC, TMA16, PRLR, MDH1B, POLD2, GNAT1, CCDC146, FAH, PBX3, SLC7A6OS, HGD, CDCA7, FSCN2, ALDH9A1, GLMP, SLCO1A2, ARMH3, DAAM1, CACHD1, TNFRSF21, ZNF438, GIMAP8, EID3,
COLEC12, SCYL1, DACH1, GTF2I, TNK1, EXOSC3, BCAT2, CD19, ITFG1, SLC31A1, SLC6A13, GLIS2, THOC3, AP3S2, MS4A13, COL8A2, CA9, ENO4, TMEM9, CTNNBIP1, RBPJL, TGFBR2, DUT, SDR16C5, C3orf18,
TMEM205, ZMAT5, PLXNA3, C5orf34, MAGEL2, NID1, TGFB2, PTRHD1, ANXA9, NCAPG2, FZD10, FUCA2, PEG10, KIF5B, NAALAD2, TPP2, EPPIN-WFDC6, BTNL2, AMBP, MSTO1, NAA16, EXOC6, CAPNS1, MMRN2, OGDH,
MIP, PAPOLA, IFT52, TRMT10C, BFSP2, AGPAT2, AHRR, TPP1, GABRQ, WDR18, ATRAID, DAAM2, AQP9, FGF21, NEK4, HECA, POPDC3, HARS1, DTX3, VPS13C, SLC36A4, ME1, SPIDR, PROX2, SACK1H,
TMEM147, NSUN5, IFT70A, ARL11, CCNA1, PLIN1, SNX5, CDH4, CLHC1, QKI, CEP170, DENND5A, ZNF488, PCF11, UNC45B, CDRT4, EFCC1, RBM19, C9orf43, CAPS2, RPS28, ZNF654, USP48, RADIL, SYNE4,
NDUFV3, VIPR2, FNDC8, DPEP1, ERAP1, RGS3, TMEM247, ENOX2, ERCC4, C5AR1, TBATA, ALDH18A1, BBS2, NCS1, RGS10, SCARA5, AP3S1, RHOG, FAM120B, RAB9A, HEPACAM, HMCES, BBS10, TMEM186, LRSAM1,
RGS7, VPS72, SLC19A1, POLR1H, RNF139, ADRB2, SHROOM1, COX10, DENND10, KISS1, TUBGCP4, XCR1, COX6B2, MBTD1, CCDC181, FBRS, CDC42EP5, AKTIP, BAHCC1, PDGFA, ORMDL1, GSTK1, PEX7, UCKL1, POU2AF2,
FAHD1, SLC26A6, MYH11, HOOK3, CXCR4, CREM, SNX20, CXCR5, ALOX5AP, EPGN, MATCAP2, LHFPL1, LARP1, LIPE, CHRNB2, RPL18A, ARHGAP19, FTCD, EIF2AK4, GAL, TFAP2E, TMPRSS11A, POFUT2, EFS, RPS19,
MYO1G, SLC39A12, ASAH1, TEKT4, ECEL1, DSC2, HADH, IL33R, CAPZA3, TACR2, JKAMP, TMEM242

Gene list: Retrosplenial area, dorsal part, layer 5
